microRNA set: positive regulation of interferon-beta production (GO:0032728)
Species: Rattus norvegicus
Database: miEAA, GO Annotations indirect mature

microRNAs (7):
rno-miR-1-3p rno-miR-141-3p rno-miR-144-3p rno-miR-181c-5p rno-miR-199a-5p rno-miR-27a-3p rno-miR-344b-1-3p
